# amelogenesis imperfecta

Organism: Xenopus tropicalis
Source: Alliance of Genome Resources disease annotations
Evidence codes: IEA electronic annotation

A dental enamel hypoplasia characterized by abnormal enamel formation.

Associated genes (5):
- amelx (amelogenin X-linked): implicated via orthology, IEA based on AMELX (Hsa)
- ambn (ameloblastin): implicated via orthology, IEA based on Ambn (Rno)
- slc10a7 (solute carrier family 10 member 7): implicated via orthology, IEA based on RCH1 (Sce)
- sp6 (Sp6 transcription factor): implicated via orthology, IEA based on Sp6 (Rno)
- fam20c (family with sequence similarity 20 member C): implicated via orthology, IEA based on FAM20C (Hsa)

Further genes annotated to more specific terms (32):
acp4, cnnm4, dlx3, enam, fam20a, fam20a.2, glra1, glra2, glra3, glrb, gpr68, grin1, grin2a, grin2b, grin2c, grin2d, idh3g, itgb6, lamb3, LOC101733637, ltbp3, mmp20, pex1, rogdi, sack1h,
slc13a2, slc13a5, slc17a6, slc17a7, slc17a8, slc24a4, wdr72

Identifier: DOID:2187
Synonyms: congenital enamel hypoplasia
Parent terms: is a monogenic disease; is a dental enamel hypoplasia
Child terms with annotated genes: amelogenesis imperfecta type 1K (1); Heimler syndrome 1 (1); amelogenesis imperfecta type 1J (1); brachyolmia-amelogenesis imperfecta syndrome (1); amelogenesis imperfecta type 1B (1); amelogenesis imperfecta type 4 (1); amelogenesis imperfecta type 1A (1); amelogenesis imperfecta type 1C (1); amelogenesis imperfecta type 1E (1); amelogenesis imperfecta type 1H (1); amelogenesis imperfecta type 1F (1); amelogenesis imperfecta type 1G (2); Jalili syndrome (1); Kohlschutter-Tonz syndrome (16); amelogenesis imperfecta type 3 (1); Amelogenesis Imperfecta Hypomaturation Type (5)
